Organism: Homo sapiens
Source: TFLink, small-scale evidence

Targets (3):
- BCL2 (BCL2 apoptosis regulator): inferred by curator [TRRUST]; PMID 11912153, 29087512, 9989812
- CCN3 (cellular communication network factor 3): inferred by curator [TRRUST]; PMID 11502835, 29087512
- PLXNA1 (plexin A1): inferred by curator [TRRUST]; PMID 11502835, 29087512

Transcription factor: PAWR (pro-apoptotic WT1 regulator)
